Transcription factor: Kdm6b (KDM1 lysine (K)-specific demethylase 6B)
Species: Mus musculus
Database: TFLink, small-scale evidence

Targets (1):
- Eomes (eomesodermin): inferred by curator [TRRUST]; PMID 23584530, 29087512
